Organism: Mus musculus
Source: Enrichr library MGI Mammalian Phenotype Level 4 2024
Set type: genes associated with a phenotype
Resource: http://www.informatics.jax.org/

Genes (28):
Akr1b10, Ces1g, Cmklr2, Coprs, Cyp4x1, Ehd2, Esr1, Ffar4, Fgf21, Fgl1, Hdc, Lep, Lepr, Mc3r, Nos3, Oma1, Plscr3, Pnliprp1, Pon3, Ppargc1b, Prdx3, Prkag2, SAA3P, SERPINA3, Sik2,
Snap25, Tbc1d4, Wdr13

Gene list: Increased White Fat Cell Size MP:0009118
